Organism: Rattus norvegicus
Source: Rat Genome Database disease ontology annotations (part 1 of 2)
Evidence codes: IAGP association of genotype and phenotype; IEP expression pattern; ISO sequence orthology

Genes annotated directly (390):
- Ano5: ISO from ClinVar PMID:25741868
- Ogdh: ISO from ClinVar PMID:28492532
- Ep300: ISO from ClinVar PMID:25741868
- Egln3: ISO from ClinVar PMID:25741868
- Pccb: ISO from ClinVar PMID:25741868
- Rps29: ISO from ClinVar PMID:25741868
- Slc6a9 (solute carrier family 6 member 9): ISO from ClinVar PMID:28492532
- Kcnj5: ISO from ClinVar PMID:25741868
- Dhcr7: ISO from ClinVar PMID:25741868
- Gstt1: ISO PMID:23749488
- Aars1: ISO from ClinVar PMID:25741868
- Alpk3: ISO from ClinVar PMID:24033266
- Abcc4: ISO from ClinVar PMID:25741868
- Zfyve27: ISO from ClinVar PMID:16826525
- Card14: ISO from ClinVar PMID:25741868
- Sema3c (semaphorin 3C): ISO from ClinVar PMID:25741868
- Taf1: ISO from ClinVar PMID:25741868
- Szt2: ISO from ClinVar PMID:25741868
- Vps45: ISO from ClinVar PMID:25741868
- Lyst: ISO from ClinVar PMID:25741868
- Xdh: ISO from ClinVar PMID:25741868
- Syne1: ISO from ClinVar PMID:25401298
- Tgfb3 (transforming growth factor, beta 3): ISO from ClinVar PMID:25741868
- Gaa: ISO from ClinVar PMID:11071489
- Lrp5: ISO from ClinVar PMID:15024691
- Mpzl2: ISO from ClinVar PMID:25741868
- Agrn: ISO from ClinVar PMID:25741868
- Sptan1: ISO from ClinVar PMID:25741868
- Ndufs4: ISO from ClinVar PMID:28492532
- Alg6: ISO from ClinVar PMID:28492532
- Tfcp2: ISO from ClinVar PMID:28492532
- Eogt: ISO from ClinVar PMID:25741868
- Aldh7a1 (aldehyde dehydrogenase 7 family, member A1): ISO from ClinVar PMID:25741868
- Mfn2: ISO from ClinVar PMID:16043786
- Pik3cd: ISO from ClinVar PMID:25741868
- Trim28: ISO from ClinVar PMID:28492532
- Mtr: ISO from ClinVar PMID:28492532
- Coq8a: ISO from ClinVar PMID:25741868
- Ercc2: ISO from ClinVar PMID:28492532
- Stat1: ISO from ClinVar PMID:25741868
- Kif7: ISO from ClinVar PMID:25741868
- Hoga1: ISO from ClinVar PMID:17576681
- Xpc: ISO from ClinVar PMID:18414213
- Tor1aip1 (torsin 1A interacting protein 1): ISO from ClinVar PMID:25741868
- Vps13a: ISO from ClinVar PMID:25741868
- Fbxo38: ISO from ClinVar PMID:28492532
- Npc1: ISO from ClinVar PMID:25741868
- Lama1: ISO from ClinVar PMID:25741868
- Itga4 (integrin subunit alpha 4): ISO from ClinVar PMID:25741868
- Sema3e: ISO from ClinVar PMID:25741868
- Itch: ISO from ClinVar PMID:25741868
- Homer2: ISO from ClinVar PMID:25741868
- Ubr4: ISO from ClinVar PMID:25741868
- Gapvd1: ISO from ClinVar PMID:25741868
- Pcdh15: ISO from ClinVar PMID:24033266
- Mocs1: ISO from ClinVar PMID:28492532
- Atp7a: ISO from ClinVar PMID:25741868
- Pnpla8 (patatin like domain 8, phospholipase A2): ISO from ClinVar PMID:25741868
- Dhodh: ISO from ClinVar PMID:25741868
- Scn1a: ISO from ClinVar PMID:25741868
- Brip1: ISO from ClinVar PMID:25741868
- Rras: ISO from ClinVar PMID:25741868
- Clcn5: ISO from ClinVar PMID:25741868
- Il1rn: ISO from ClinVar PMID:25741868
- Ap5z1: ISO from ClinVar PMID:25741868
- Brca2: ISO from ClinVar PMID:25741868
- Gnpat: ISO from ClinVar PMID:25741868
- Katnb1: ISO from ClinVar PMID:25741868
- Cftr: ISO from ClinVar PMID:25741868
- Cubn: ISO from ClinVar PMID:25741868
- Ryr2: ISO from ClinVar PMID:24033266
- C2cd3: ISO from ClinVar PMID:25741868
- Snx14: ISO from ClinVar PMID:25741868
- Ctnna1: ISO from ClinVar | disease progression, IEP PMID:9863006
- Uqcrb: ISO from ClinVar PMID:25741868
- Dnah11 (dynein, axonemal, heavy chain 11): ISO from ClinVar PMID:25741868
- Bbs5: ISO from ClinVar PMID:25741868
- Trpm6: ISO from ClinVar PMID:25741868
- Pgap1: ISO from ClinVar PMID:25741868
- Col12a1: ISO from ClinVar PMID:25741868
- Usp18: ISO from ClinVar PMID:25741868
- Rpl26: ISO from ClinVar PMID:25741868
- Ift172: ISO from ClinVar PMID:25741868
- Tsen54: ISO from ClinVar PMID:25741868
- Cwc27 (CWC27 spliceosome associated cyclophilin): ISO from ClinVar PMID:17576681
- Birc2: ISO from ClinVar PMID:25741868
- Prkra: ISO from ClinVar PMID:25741868
- Pc: ISO from ClinVar PMID:25741868
- Retreg1: ISO from ClinVar PMID:25741868
- Pik3ca (phosphatidylinositol-4,5-bisphosphate 3-kinase, catalytic subunit alpha): ISO from ClinVar; ISO PMID:27188433
- Tp53: ISO from ClinVar PMID:10432928; ISO from ClinVar PMID:12826609
- Col6a1: ISO from ClinVar PMID:25741868
- Phka2: ISO from ClinVar PMID:17689125
- Mmp19: ISO from ClinVar PMID:25741868
- Cbs: ISO from ClinVar PMID:25741868
- Nt5c3a (5'-nucleotidase, cytosolic IIIA): ISO from ClinVar PMID:25741868
- Pum1: ISO from ClinVar PMID:25741868
- Atp2b4 (ATPase plasma membrane Ca2+ transporting 4): ISO from ClinVar PMID:25741868
- Myh9 (myosin, heavy chain 9): ISO from ClinVar PMID:25741868
- Kidins220: ISO from ClinVar PMID:25741868
- Il1r2: susceptibility, ISO PMID:31744444
- Cxcl1: IEP PMID:20232121
- Aip (AHR interacting HSP90 co-chaperone): ISO from ClinVar PMID:22720333
- Ppib: ISO from ClinVar PMID:25741868
- Invs: ISO from ClinVar PMID:25741868
- Il10: treatment, ISO PMID:26603620
- Cyp1a1: ISO PMID:11833070; ISO PMID:26782562
- Myo3a: ISO from ClinVar PMID:24033266
- Trappc11: ISO from ClinVar PMID:25741868
- Tbx1: ISO from ClinVar PMID:28492532
- Hspg2 (heparan sulfate proteoglycan 2): ISO from ClinVar PMID:26467025
- Golim4: ISO from ClinVar PMID:25741868
- Ndufv1: ISO from ClinVar PMID:25741868
- Dnah6 (dynein, axonemal, heavy chain 6): ISO from ClinVar PMID:25741868
- Ung: ISO from ClinVar PMID:17576681
- Hmox1: IEP PMID:20498946
- Il17rc: ISO from ClinVar PMID:25741868
- Phgdh: ISO from ClinVar PMID:17576681
- Ampd2: ISO from ClinVar PMID:25741868
- Lama2: ISO from ClinVar PMID:25741868
- Nfkb2: ISO from ClinVar PMID:24033266
- Agpat2: ISO from ClinVar PMID:28492532
- Rad50: ISO from ClinVar PMID:28492532
- Csde1: ISO from ClinVar PMID:28492532
- Nup107: ISO from ClinVar PMID:28492532
- Ddost: ISO from ClinVar PMID:25741868
- Jag2: ISO from ClinVar PMID:25741868
- F12: ISO from ClinVar PMID:17576681
- Selenon (selenoprotein N): ISO from ClinVar PMID:12192640
- Gfm2: ISO from ClinVar PMID:28492532
- Abhd12: ISO from ClinVar PMID:17576681
- Ccdc88c: ISO from ClinVar PMID:18414213
- Myd88: ISO PMID:24527027
- Chchd10: ISO from ClinVar PMID:25741868
- Cfap410: ISO from ClinVar PMID:25741868
- Cast: ISO from ClinVar PMID:25741868
- Rpgrip1l: ISO from ClinVar PMID:18414213
- Akt1: ISO from ClinVar; ISO PMID:27188433
- Myo5b: ISO from ClinVar PMID:25741868
- Tp53bp2: ISO from ClinVar PMID:28492532
- Slc37a4: ISO from ClinVar PMID:22899091
- Tnfrsf1a: ISO from ClinVar PMID:16635178
- Depdc5: ISO from ClinVar PMID:25741868
- Srpk2: ISO from ClinVar PMID:25741868
- Phyh (phytanoyl-CoA 2-hydroxylase): ISO from ClinVar PMID:14974078
- Cfap418: ISO from ClinVar PMID:28492532
- Col6a2: ISO from ClinVar PMID:15689448
- Pex1: ISO from ClinVar PMID:25741868
- Fmo3 (flavin containing dimethylaniline monoxygenase 3): ISO from ClinVar PMID:17329912
- Atp1a3: ISO from ClinVar PMID:25741868
- Acat1: ISO from ClinVar PMID:28492532
- Plec: ISO from ClinVar PMID:28492532
- Ptpro (protein tyrosine phosphatase, receptor type, O): ISO from ClinVar PMID:25741868
- Cep63: ISO from ClinVar PMID:18414213
- Col7a1: ISO from ClinVar PMID:11000732
- Kars1: ISO from ClinVar PMID:25741868
- Gnal (G protein subunit alpha L): ISO from ClinVar PMID:25741868
- Dmd: ISO from ClinVar PMID:25741868
- Wdr36: ISO from ClinVar PMID:28492532
- Cpt1a: ISO from ClinVar PMID:17576681
- Met: ISO from ClinVar PMID:28492532
- Cp: ISO from ClinVar PMID:28492532
- Ndrg4: ISO from ClinVar PMID:28492532
- Tubgcp4: ISO from ClinVar PMID:28492532
- Cfi: ISO from ClinVar; ISO from ClinVar PMID:16621965
- Sbds: ISO from ClinVar PMID:12496757
- Tnc: ISO from ClinVar PMID:25741868
- Uros: ISO from ClinVar PMID:25741868
- Uba1: ISO from ClinVar PMID:25741868
- Ptgs1: ISO from ClinVar PMID:25741868
- Bbs2: ISO from ClinVar PMID:25741868
- Dip2c: ISO from ClinVar PMID:25741868
- Tcf4: ISO from ClinVar PMID:17436254
- Col5a1: ISO from ClinVar PMID:28492532
- Pacs2: ISO from ClinVar PMID:25741868
- Eno3: ISO from ClinVar PMID:25267339
- Col4a1: ISO from ClinVar PMID:25741868
- Mvd: ISO from ClinVar PMID:25741868
- Col4a2 (collagen type IV alpha 2 chain): ISO from ClinVar PMID:22209247
- Wdr35: ISO from ClinVar PMID:28492532
- Adamts9: ISO from ClinVar PMID:25741868
- Kmt2b: ISO from ClinVar PMID:25741868
- Arid1a: ISO from ClinVar PMID:25741868
- Wnk4: ISO from ClinVar PMID:25741868
- Acot9: ISO from ClinVar PMID:25741868
- Lss: ISO from ClinVar PMID:17576681
- Cdc14a: ISO from ClinVar PMID:24033266
- Lacc1: ISO from ClinVar PMID:25741868
- Rbpj: ISO from ClinVar PMID:25741868
- Pign: ISO from ClinVar PMID:25741868
- Ext1: ISO from ClinVar PMID:17576681
- Zc3h4: ISO from ClinVar PMID:25741868
- Elmod3: ISO from ClinVar PMID:25741868
- Cacna1s: ISO from ClinVar PMID:25741868
- Strc: ISO from ClinVar PMID:24033266
- Stim1: ISO from ClinVar PMID:25741868
- Atrn: ISO from ClinVar PMID:25741868
- Gstm1: ISO PMID:11833070; ISO PMID:12406553; ISO PMID:23749488; 1 more
- Wnk1: ISO from ClinVar PMID:25741868
- Matr3: ISO from ClinVar PMID:28492532
- Sil1 (SIL1 nucleotide exchange factor): ISO from ClinVar PMID:25741868
- Ttc21b: ISO from ClinVar PMID:28492532
- Polr3a: ISO from ClinVar PMID:25741868
- Dld: ISO from ClinVar PMID:25741868
- Rnaseh1: ISO from ClinVar PMID:25741868
- Kmt2d: ISO from ClinVar PMID:28492532
- Eif2b3: ISO from ClinVar PMID:25741868
- Col13a1: ISO from ClinVar PMID:25741868
- Parn: ISO from ClinVar PMID:25741868
- Coq8b: ISO from ClinVar PMID:25741868
- Dtna (dystrobrevin, alpha): ISO from ClinVar PMID:28492532
- Brat1: ISO from ClinVar PMID:25741868
- Nf1: ISO from ClinVar PMID:28492532
- Il5: treatment, IEP PMID:20232121
- Nup205: ISO from ClinVar PMID:25741868
- Nprl3: ISO from ClinVar PMID:25741868
- Aco2 (aconitase 2): ISO from ClinVar PMID:25741868
- Pyroxd1: ISO from ClinVar PMID:25741868
- Zfyve26: ISO from ClinVar PMID:25741868
- Dnah1: ISO from ClinVar PMID:25741868
- Actn4: ISO from ClinVar PMID:25741868
- Kcnd3: ISO from ClinVar PMID:11310586
- Lzts1: ISO PMID:10097140
- Flna: ISO from ClinVar PMID:25741868
- Cd33: ISO from ClinVar PMID:25741868
- Pten: ISO PMID:27188433 | treatment, ISO PMID:20378992
- Kcnh2: ISO from ClinVar PMID:25741868
- Nubpl (NUBP iron-sulfur cluster assembly factor, mitochondrial): ISO from ClinVar PMID:28492532
- Spag1: ISO from ClinVar PMID:25741868
- Tia1: ISO from ClinVar PMID:25741868
- P3h2: ISO from ClinVar PMID:28492532
- Abcc2: ISO from ClinVar PMID:25741868
- Col1a1: ISO from ClinVar PMID:11317364
- Dpyd: ISO from ClinVar PMID:10071185
- Bmper: ISO from ClinVar PMID:28492532
- Kit: ISO from ClinVar PMID:25741868
- Tmem67: ISO from ClinVar PMID:16199547
- Poc5: ISO from ClinVar PMID:25642776
- Atp13a2: ISO from ClinVar PMID:18414213
- Naa50: ISO from ClinVar PMID:25741868
- Pkd1l1: ISO from ClinVar PMID:25741868
- Mxi1: IAGP PMID:10849326; ISO from ClinVar
- Sos1: ISO from ClinVar PMID:25741868
- Prepl: ISO from ClinVar PMID:25741868
- Dnajb11: ISO from ClinVar PMID:25741868
- Lrp4: ISO from ClinVar PMID:25741868
- Dnajb2: ISO from ClinVar PMID:28492532
- Taldo1: ISO from ClinVar PMID:25741868
- Smchd1: ISO from ClinVar PMID:25741868
- Cntnap2: ISO from ClinVar PMID:18414213
- Braf: ISO from ClinVar PMID:25741868
- C4bpb: ISO from ClinVar PMID:25741868
- P3h1: ISO from ClinVar PMID:25741868
- Nek1: ISO from ClinVar PMID:28492532
- Slc38a8: ISO from ClinVar PMID:25741868
- Fgf2 (fibroblast growth factor 2): ISO PMID:29660336
- Vwf: ISO from ClinVar PMID:11057846
- Morc2 (MORC family CW-type zinc finger 2): ISO from ClinVar PMID:25741868
- Tnfaip3: ISO from ClinVar PMID:25741868 | disease progression, ISO PMID:25354935 | severity, ISO PMID:26598072
- Cln3: ISO from ClinVar PMID:25741868
- Hps1: ISO from ClinVar PMID:25741868
- Tfg: ISO from ClinVar PMID:25741868
- Osbpl2: ISO from ClinVar PMID:24033266
- Col9a2: ISO from ClinVar PMID:25741868
- Loxhd1: ISO from ClinVar PMID:24033266
- Col6a3: ISO from ClinVar PMID:15689448
- Dok7: ISO from ClinVar PMID:25741868
- Mir155: ISO PMID:29660336
- Ptprs: ISO from ClinVar PMID:25741868
- Mecom: ISO from ClinVar PMID:25741868
- Eif2b2: ISO from ClinVar PMID:25741868
- Plk4: ISO from ClinVar PMID:28492532
- Pomt1: ISO from ClinVar PMID:18414213
- Sncb (synuclein, beta): ISO from ClinVar PMID:25741868
- Pms2: ISO from ClinVar PMID:25741868
- Nfat5: ISO from ClinVar PMID:28492532
- Gpx3: treatment, ISO PMID:33292587
- Ift81 (intraflagellar transport 81): ISO from ClinVar PMID:25741868
- Reln: ISO from ClinVar PMID:28492532
- Wrn (WRN RecQ like helicase): ISO from ClinVar PMID:17576681
- Vps13b: ISO from ClinVar PMID:19006247
- Ush1c: ISO from ClinVar PMID:27460420
- Gpd1l: ISO from ClinVar PMID:25741868
- Ranbp2: ISO from ClinVar PMID:28492532
- Lrba (LPS responsive beige-like anchor protein): ISO from ClinVar PMID:25741868
- Fras1: ISO from ClinVar PMID:25741868
- Megf8 (multiple EGF-like-domains 8): ISO from ClinVar PMID:28492532
- Tbxas1: ISO from ClinVar PMID:25741868
- Lig1 (DNA ligase 1): ISO from ClinVar PMID:24033266
- Mefv: ISO from ClinVar PMID:25741868
- Polq: ISO from ClinVar PMID:25741868
- Rttn: ISO from ClinVar PMID:28492532
- Dnajc6 (DnaJ heat shock protein family (Hsp40) member C6): ISO from ClinVar PMID:28492532
- C1qc: ISO from ClinVar PMID:25741868
- Bhlhe41: ISO PMID:29890466
- Lct: ISO from ClinVar PMID:25741868
- Ptprt: ISO from ClinVar PMID:25741868
- Diaph3: ISO from ClinVar PMID:28492532
- Fig4: ISO from ClinVar PMID:25741868
- Myh14: ISO from ClinVar PMID:24033266
- Flnb: ISO from ClinVar PMID:25741868
- Nlrp1a: ISO from ClinVar PMID:25741868
- Vps33b: ISO from ClinVar PMID:25741868
- Fat2: ISO from ClinVar PMID:28492532
- Myh11: ISO from ClinVar PMID:25741868
- Ctu2 (cytosolic thiouridylase subunit 2): ISO from ClinVar PMID:28492532
- Dlec1: ISO from ClinVar PMID:25741868
- Ifih1: ISO from ClinVar PMID:25741868
- Piezo2: ISO from ClinVar PMID:25741868
- Msh6: ISO from ClinVar PMID:25741868
- Il1b: treatment, ISO PMID:26603620
- Slc3a1: ISO from ClinVar PMID:25741868
- Lck: ISO from ClinVar PMID:25741868
- Dguok: ISO from ClinVar PMID:28492532
- Adgrv1: ISO from ClinVar PMID:28492532
- Pkhd1: ISO from ClinVar PMID:12846734
- Cep290: ISO from ClinVar PMID:25741868
- Mir21: ISO PMID:22638884; ISO PMID:27188433
- Spg11: ISO from ClinVar PMID:19466474
- Nbea: ISO from ClinVar PMID:25741868
- Cwf19l1: ISO from ClinVar PMID:25741868
- Dctn1: ISO from ClinVar PMID:19506225
- Ift54: ISO from ClinVar PMID:25741868
- Recql4: ISO from ClinVar PMID:17576681
- Wfs1: ISO from ClinVar PMID:12955714
- Dicer1: ISO from ClinVar PMID:28492532
- Akap9: ISO from ClinVar PMID:23861362
- Glis2: ISO from ClinVar PMID:25741868
- Cntn6: ISO from ClinVar PMID:25741868
- Exo1 (exonuclease 1): ISO from ClinVar PMID:28492532
- Ift74: ISO from ClinVar PMID:28492532
- Ttn: ISO from ClinVar PMID:23861362
- Trio: ISO from ClinVar PMID:25741868
- Limk1: ISO from ClinVar PMID:25741868
- Pdgfrb: ISO from ClinVar PMID:25741868
- Piga: ISO from ClinVar PMID:10087994
- Lamb2 (laminin subunit beta 2): ISO from ClinVar PMID:20556798
- Sbf1: ISO from ClinVar PMID:28492532
- Zap70: ISO from ClinVar PMID:25741868
- Mybpc3: ISO from ClinVar PMID:21239446
- Notch1 (notch receptor 1): ISO from ClinVar PMID:25741868
- Fat1: ISO from ClinVar PMID:25741868
- Serpina1: ISO from ClinVar PMID:10194472
- Actg1: ISO from ClinVar PMID:24033266
- Triobp: ISO from ClinVar PMID:25741868
- Otof: ISO from ClinVar PMID:19461658
- Flnc (filamin C): ISO from ClinVar PMID:28492532
- Trpv4: ISO from ClinVar PMID:25741868
- Ptprc: ISO from ClinVar PMID:25741868
- Ankh: ISO from ClinVar PMID:25741868
- Dnajc13: ISO from ClinVar PMID:25741868
- Cep120: ISO from ClinVar PMID:28492532
- Xrcc1: ISO from ClinVar | susceptibility, ISO PMID:24345911
- Mfap5 (microfibril associated protein 5): ISO from ClinVar PMID:25741868
- Aaas: ISO from ClinVar PMID:11159947
- Lama5: ISO from ClinVar PMID:25741868
- Map4: ISO from ClinVar PMID:25741868
- Grhl2: ISO from ClinVar PMID:24033266
- Tcirg1: ISO from ClinVar PMID:25741868
- Pole (DNA polymerase epsilon, catalytic subunit): ISO from ClinVar PMID:25741868
- Med13l: ISO from ClinVar PMID:28492532
- Pdha1: ISO from ClinVar PMID:25741868
- Mycbp2: ISO from ClinVar PMID:25741868
- Tmc1: ISO from ClinVar PMID:25741868
- Sord: ISO from ClinVar PMID:25741868
- Sec24d: ISO from ClinVar PMID:25741868
- Tnxb: ISO from ClinVar PMID:25741868
- Kif1c: ISO from ClinVar PMID:25741868
- Wwox (WW domain-containing oxidoreductase): ISO from ClinVar PMID:24456803
- Rbfox1: ISO from ClinVar PMID:25741868
- Trip11: ISO from ClinVar PMID:25741868
- Ldha (lactate dehydrogenase A): ISO from ClinVar PMID:17576681
- Evc (EvC ciliary complex subunit 1): ISO from ClinVar PMID:28492532
- Gpt2: ISO from ClinVar PMID:25741868
- Tgfbr2: ISO from ClinVar PMID:10789724
- Rpgr: ISO from ClinVar PMID:24033266
- Gldc: ISO from ClinVar PMID:25741868
- Myo9b (myosin IXb): ISO from ClinVar PMID:25741868
- Tns2: ISO from ClinVar PMID:25741868
- Hacd1: ISO from ClinVar PMID:28492532
- Dnmt1 (DNA methyltransferase 1): ISO from ClinVar PMID:17576681
- Dync1h1: ISO from ClinVar PMID:25741868
- Palb2: ISO from ClinVar PMID:17200668
- Ndufv3: ISO from ClinVar PMID:24033266
- Igsf1: ISO from ClinVar PMID:25741868
- Itga3: ISO from ClinVar PMID:25741868
- Dse (dermatan sulfate epimerase): ISO from ClinVar PMID:25741868
- Nr3c2: ISO from ClinVar; ISO from ClinVar PMID:25741868
- Rubcn: ISO from ClinVar PMID:25741868
- Cyp24a1: ISO from ClinVar | ameliorates, ISO PMID:14760115

Genes annotated directly: ISO from ClinVar (5009):
Pgbd5, Adgra2, Dbf4b, Pnpo, Ethe1, Rmdn3, Cfap96, Cfap36, Sec14l5, Zgrf1, Ccdc137, Atp6v0d1, Cul4a, Svep1, Ltk, Prr5l, Gdi2, Dhfr, Il36rn, Timm9, Kcns1, Nkd2, Mtrr, Hps3, Dbp,
Ltbp4, Syt14, Mga, Gpr158, Exoc6, Nol11, Vps35l, Plekhn1, Ttc3, Stk11ip, Vps13c, Ap5s1, Atg2b, Apba2, Casz1, Ccdc175, Psmd6, Ddx19b, Dgka, Clec7a, Dpcd, Cerk, Nars1, Ccm2, Galc,
Ppp2r5c, Nr1d2, Commd4, Lepr, Ubald2, Aggf1, Plxna3, Lifr, Prkcg, Mrpl42, Slc25a42, Sf3a1, Psmc4, Wdfy3, Klhl28, Cttn, Srebf1, Shank2, Vwa8, Greb1, Trim10, Bub1b, Yeats4, Qrfpr, Elp3,
Dnajb12, Efs, Ppp6r2, Txnl1, Plxdc1, Usp31, Cep350, Nfrkb, Pde6c, Sdad1, Eya3, Vamp7, Ythdf2, Duox1, Dph1, Mitf, Cnot6, Commd9, Ctsf, Ascc3, Hprt1, Tdg, Cfp, Kif22, Sirt5,
Agl, Anks1b, Gdf11, Lrrcc1, Rap1gds1, Rimoc1, Haus2, Ctnna2, Tlk1, Fkbp15, Sh3gl1, Ckm, Itgal, Trpt1, Tbl2, Spag17, Cachd1, Ctc1, Eif2d, Clptm1, Wdfy1, Ccdc127, Pard3b, Adam24, Ccdc93,
Cux1, Slc7a2, Spns2, Prox1, Angpt4, Sh3tc2, Cdc5l, Dgat2, Ssbp2, Pth1r, Mphosph6, Ephb1, Dpep1, Srbd1, Cdk4, Mettl23, Fyttd1, Tkt, Nfkb1, Gls, Ptk2, Alg2, Vsig10, Tnpo1, Dgkd,
Ptpn4, Lrrc41, Paip2, Sytl5, Fsaf1, Kif11, Syce1l, Mllt1, Ubtd2, Bltp2, Col6a6, Col4a4, Sh3glb1, Cyp4b1, Pygo2, Atl1, Rbm43, Mc2r, Ipo4, Smtn, Noc2l, Bsg, Qrich1, Elp5, Robo4,
Sipa1l3, Fbxo48, Psmd1, Cmc1, Dnpep, Ptbp2, Mmp21, Dyrk1b, Slc18a2, Lasp1, Mier2, Efl1, Atg7, Tm2d1, Naaa, Srprb, Papolg, Lrch3, Nfxl1, Ak3, Tacc1, Actr3, Cep250, Tnfsf10, Clstn1,
Med12l, Ksr2, Hdac4, Colec12, Nkg7, Clec4f, Haus8, Rnf24, Dhrs11, Prss55, Zfp335, Zfp518b, Atp1a4, Clpb, Cnppd1, Syt12, Tph2, Mon1b, Ncoa3, Pkp4, Dido1, Nsd2, Kctd3, Itga2b, Pygo1,
Cfap47, Mrpl54, Itgb1bp2, Tdrd9, Ms4a2, Fbxo10, Dnajc7, Gtf2e1, Cep295, Nudt16l1, Odf2, Slco2b1, Commd6, Uhrf2, Arpc5l, Plcg1, Spopl, Pcnx3, Bach1, Ankmy2, Nox3, Tfap2a, Nmbr, Neil2, Dzip1,
Cfap58, Heg1, Rcn3, Diaph2, Cfap52, Ppp1r13l, Npnt, Prpf18, Tmem196, Sema4d, Pak2, Plppr2, Marcks, Zng1a, Eeig1, Slc44a4, Srsf11, Zc3hav1, Kcnh3, Synj1, Etfbkmt, Wdr19, Akap8l, 6430548M08Rikl, Afg2b,
Slc12a9, Slc67a2, Cep192, Haus6, C19h19orf67, Grb7, Dennd4a, Gpatch1, Vcp, Tubgcp2, Serinc3, Hdac7, Arhgef10l, Sort1, Foxh1, Nit2, Prkaca, Clhc1, Swt1, Il1rl1, Ackr2, Kcnn3, Celsr2, Taf4, Fam114a1,
Lrp3, Phc3, Auh, Ncapg2, Raph1, Spock3, Zan, Traf3, Usp1, Myo6, Sox8, Iqgap3, Gtsf1, Gpcpd1, Lima1, Cab39l, Pik3r1, Acad9, Myo19, Mroh9, Kdm4d, Dhx35, Ints12, Pcyt1a, Zfp791,
Tmc6, Fam81a, Pasd1, Snip1, Taf1c, Ilf2, Bin1, Nox1, Ahcyl2, Frs2, Bcas2, Slc2a7, Chek1, Slc35e2b, Nop14, Ubr2, Elapor1, Ckap5, Tc2n, Efna1, Tyw1, Rad54l, Vamp3, Proser3, Znf454,
Ptchd4, Tmtc1, Acsf3, Hmbs, Sppl2a, Kpna4, Fbrsl1, Usp45, Dync1i2, Appl2, Mphosph9, Wdr45b, Erbin, Mapk8ip2, Polr2i, Eif4g3, Dnah17, Zfp644, Mrtfb, Slco1a4, Acsl3, Rbms1, Cdh17, Dnm2, Nudt6,
Kif13a, Hps5, Msx2, Slc12a8, Slc2a4, Ppfia3, Pfas, Mapk10, Slc7a6, Nup85, Armc3, Carnmt1, Polr3e, Gpr63, Hnrnpa2b1, Nfib, Npepps, Phf20l1, Dgkh, Mrs2, Ipo8, Exosc9, Rhpn2, Tinag, Cops6,
Thbs1, Usp37, Cnih3, Anxa4, Cpe, Brcc3, Dctn2, Mfn1, Fasn, Ptprf, Piwil2, Grm4, Eif5b, Lrp6, Sgsm3, Krt72, Traf1, Alg3, Crtac1, Tll1, Optc, Pogz, Ankrd34b, Washc4, Trdn,
Vps18, Zfp12, Ccdc112, Ubxn2a, Togaram1, Kank4, Zfp18, Adrm1, Brs3, Etv1, Notch2, Mpp2, Pnn, Fcho2, Pik3c2a, Kpna1, Nags, Tedc1, Papss1, Abcf3, Pxmp4, Pik3c2b, Itgb1, Gpat4, Nectin2,
Ranbp10, Ganc, Ovch2, Rrp1, C2h1orf162, Ly86, Ciao1, Lmo4, Kif13b, Armh3, Fam98b, Pld1, Cd99, Agbl2, Oxsr1, Cdh2, Frem2, Cyp4v3, Sec61a1, Nsmce4a, Pcbp4, Tiam2, Cstf3, Sacs, Elk4,
Ece1, Nav2, Pelp1, Maf1, Scrib, Acsm1, Fam3d, Ttc12, Ddx11, Xab2, Ccdc50, Ube4b, Fhdc1, Rev1, Supv3l1, Fabp5, Stam2, Clptm1l, Cpne2, Ap1b1, Tango6, Fam149a, Gabbr1, Dysf, Atp13a3,
Slc2a13, Ccl4, Per2, Wiz, Cnep1r1, Senp5, Mdh2, Prdm15, Gpr107, Araf, Prtfdc1, St3gal4, Relt, C11h3orf85, Taf1d, Pglyrp3, Tob1, C2cd2, Bak1, Fcar, Lrrc69, Kif23, Dnah2, Resf1, Gcc2,
Tcof1, Lrat, Farsb, Itfg2, Uhrf1, Fyb1, Fam8a1, Axdnd1, Septin8, B4galt7, Limd1, Dtwd1, Pcdh1, Amt, Abcd4, Ttyh2, Klhl14, Cpne5, Slfn5, Dhx38, Epn2, Atg9a, Baz2b, Stx7, Plcd1,
Ep400, RT1-Hb-ps1, Asah1, Son, Cfap263, Amy1, Eif5a2, Ints14, Zmynd15, Ptpn11, Ddx1, Trabd, Mus81, Setdb1, Atad3a, Actr1a, Mrc2, Pa2g4, Erc2, Tex29, Cmbl, Mbp, Jakmip1, Scn11a, Cfap74,
Ggn, Ralgapa1, Slc22a18, Abca8a, Chpt1, Ppp2r1a, Hykk, Golga5, Dnai3, Mavs, Setx, Slc27a4, Tram2, Dnaaf9, Naa35, Qtman, Ddx50, Ppp1r12c, Camk2g, Atp13a4, Ablim3, Akr1c3, Man2a1, Tfrc, Mto1,
Znrf3, Trim47, Nae1, Ctbp1, Aktip, B3glct, Ints1, Rasal3, Vamp4, Nqo1, Spmip4, Osbpl7, Il1rl2, Fam227a, Nt5dc3, Abca9, Hnrnpc, Kank3, Safb, Map4k5, Krt73, Plaat3, Gmip, Gemin2, Six4,
Itgam, Rgp1, Tmem219, Zdhhc5, Rrbp1, Ninl, Sapcd2, Stim2, Sfr1, Matn3, Ttc39c, Nlrp9, Smc5, Sec31a, Elovl6, Kdelr3, Bltp3b, Tsc22d2, Sash3, Kdm6a, Rmdn1, Nsun6, Prkcd, Tdrd1, Taf5l1,
P4hb, Cyb5rl, Plagl2, Smco4, Dkk1, Arhgap39, Rab13, Tyro3, Casp6, Galnt13, Xpo6, Smg6, Potea, Nop2, Gpnmb, Sem1, Myo7a, Csmd2, Rpl18, Tasp1, Slc39a13, Wdr7, Phykpl, Arhgef10, Lcn10,
R3hcc1, Stip1, Gss, Rrm1, Ppp4r4, Mcub, Krt2, Sf3b1, Gdpd1, Zfyve28, Pop4, Tmtc4, Ddx46, Uimc1, Tnrc18, Musk, Dstn, Crbn, Psmd9, Spats2l, Tcf25, Pip5k1a, Ttf1, Cdyl2, Gphn,
Impdh1, Brd10, Pcsk6, Mtus1, Adgrg6, Washc5, Tnfsf15, Wdr41, Tmem221, Pla2g6, Echdc2, Clstn2, Slbp, Nr2f6, Ltbr, Drc7, Ppp2r1b, Scn7a, Zzz3, L3mbtl1, Map3k13, Ptch1, Adcy9, Snapc1, Ddx5,
Tgfb1, Atat1, Usp24, Ptprk, Adamts12, Cd109, Fry, Col5a3, Cdk14, Mtif2, Scrg1, Wdr27, Foxp2, Gle1, Atosa, Fads2, Khdrbs2, Rcc2, Thpol1, Tesmin, Boc, Adora2b, Asb1, Dennd4c, Ppp6r3,
Zfp334, Phkb, Cyfip1, Rgs7, Tada2a, Mtmr6, Erbb3, Bcas1, Gabrp, Dusp22, Mtf2, Nckipsd, Larp4, Fxr2, Dnai7, Yes1, Rps3a, Mms19, Aspm, Elp2, Sap130, Atp9b, Stard10, Dusp29, Pla2g3,
Hpse2, Il17rd, Glt1d1, Lrig1, Afmid, Epha7, Cgn, Dipk1b, Eif4ebp1, Unc5b, Mcph1, Gsn, Pou2f3, Cnot10, Fstl4, C7h22orf23, Mpp7, Ankk1, Aldh1a1, Qser1, Muc17, Ssbp3, Spred1, Synpo, Lipm,
Dock10, Naaladl2, Trafd1, Rnf157, Ifitm1, Map3k10, Asmtl, Kcnj3, Cbl, Il17re, Mtor, Bcar1, Pofut2, Dop1a, Krt71, Ndufa9, Asl, Sgpl1, Eif4g2, Pycr2, Fus, Pkd1l2, Pbx3, Nphp4, Ewsr1,
Pdcd2, Muc1, Zfand1, Ubxn4, Rbm46, Ide, Kif1a, Sar1a, Vps35, Glb1, Tcp1, Plk1, Sgo2, Dlst, Faf1, Impact, Sv2a, Krt86, C5h9orf152, Pcca, Tmem44, Prdm10, Runx2, Rbm42, Ankrd54,
Herc2, Polr3c, Pkn1, Sulf2, Megf10, Traf7, Ttc21a, Myh7b, Ocstamp, Gpc1, Gcnt1, Cadps, Jrk, Prickle3, Tep1, Hapln3, Cep104, Sprr2f, Kcne4, C18h18orf54, Galk2, Per1, Zbtb11, Pdlim2, Lbr,
Dmrt2, Ifitm2, Me2, Ap4s1, Hunk, Slc44a1, Atad5, Inca1, Deup1, Tiam1, Ppil2, Lama3, Slit1, Cobl, Dlx3, Rasa3, Ccng2, Lcor, Rnf11, Pnliprp1, Slc49a4, Slc6a19, Fyco1, Slc15a3, Map9,
Fubp3, Nr5a1, Zfp689, C12h12orf43, Itgax, Lnpep, Fam171a1, Agmat, Gbp4, C5h1orf159, Naxd, Megf11, Ccz1, Nip7, Abtb3, Lilrb3, Hcn3, Pclaf, Wwc3, Tmem59, Pfkp, Gramd1a, Fank1, Rpl13, Ppfia4,
Irx2, Nup153, Snx17, Gsdmd, Gnai1, Cped1, Vrk1, Rhobtb1, Cdc7, Tmem237, Mtdh, Rcl1, Sema6b, Cerkl, Mlkl, Dcp2, Cwf19l2, Smap2, Ulk2, Nfatc1, Insc, Copg2, Zfp641, Reep3, Ube2w,
Set, Washc2c, Nhej1, Srgap3, Acp7, Tnfaip8, Optn, Fam234b, Uxs1, Cacna1h, Ddc, Mrpl58, Fn1, Aldh3a1, Zdhhc17, Vars1, Chmp5, Psmd5, Plxnb3, Glg1, Clec11a, Ncapd3, C1h15orf40, Cep70, Nup88,
Hmgn2-ps3, Pdcd4, Ggt5, Dcakd, Hgsnat, Katnbl1, Cep44, Hdac3, Bahcc1, Usp10, Ftcd, Acox3, Cdpf1, Mark4, Snf8, Scyl2, Slc9a6, Sccpdh, Adamts7, Pmel, Traf3ip3, Add1, Egfl7, Ykt6, Ppp1r36,
Kif26a, Krt5, Vps51, Btbd7, Rexo5, Wdr18, Catsperd, Aebp1, Fam135a, Trmt5, Rragc, Pbrm1, Mst1, Kpna3, Rnf7, Fhip1b, Elavl3, Bmal2, Jph1, Tmem101, Cited2, Cwc22, Irak3, Sfxn5, Tk1,
Kgd4, Atp6v1c2, P4ha3, Crb3, Rbms2, Arhgef37, Mrpl35, Sptb, Cep57, Mpig6b, Tacc3, Plcb3, Jakmip3, Tas1r3, Chrd, Ibtk, Wasl, Adtrp, Thoc1, Tmem19, Kcnt1, Rtkn, Aqp9, Pcnt, Snta1,
Rictor, Sec11a, Ctdp1, Chaf1b, Espn, C1h10orf143, Zfp385b, Aebp2, Taok2, Scn8a, Ticrr, Capn2, Hnrnpa3, Wdr59, Nucb2, Rnf167, Sppl3, Vps50, Thsd7b, Col27a1, Btg2, Brms1, Daglb, Lin54, Dhdds,
Yipf3, Nrap, St6gal2, Xpnpep3, Slc29a3, Ccdc200, Rps23, Disp1, Slc4a7, Pip5kl1, Nt5dc2, Chd1, Mark3, Lsm1, Parp1, Isg15, Edem3, Ift122, Cd44, Proser1, Acvr2b, Phf2, Errfi1, Arap1, Moxd1,
Dhx9, Eif3l, Ino80e, Tdp1, Grip2, Cd180, Sptbn1, Cxxc1, Rad23a, Wipf2, G2e3, Polr1b, Lrrk1, Ncdn, Nos3, N4bp3, Tcea2, Cdh3, Antxr2, Slc7a8, Muc12, Helz, Dyrk4, Cd247, Nme8,
Hspd1, Tnfrsf22, Pkn2, Rspry1, Ccr2, Anp32b, Plat, Icmt, Espl1, Ctsb, Tshz2, Muc5b, Mapkapk2, Pdlim1, Vdac3, Mical2, Sybu, Cyth1, App, Hmbox1, Magt1, Zbtb43, Pla2g2a, Dctn3, Htra3,
Ubap1, Samd4b, Nelfcd, Prag1, Plekhb2, Coq4, Ago4, Cul2, Tdo2, Micall2, Mast4, Nvl, Neto2, Kdm1b, Slc8a3, Dock8, Ttyh1, Gpd2, Arhgef12, Ext2, Litaf, Kif24, Ptprj, Rbl2, Irf1,
Eif4a3, Plk3, Cic, Onecut2, Eea1, Fbxo2, Xpa, Mthfd1l, Impg1, Thsd4, Mybbp1a, Mgst3, Sft2d1, Taok3, Zfp318, Capns1, Cep131, Cct8, Treml4, Shank3, Eef2k, Ppl, Dstyk, Accs, Myo9a,
Tmem161a, Nrbp2, Ankrd40, Sgf29, Cadps2, Mfsd2a, Ndufs7, Slc31a1, Cox7a2, Hmgn1, Susd4, Nceh1, Ereg, Atm, Cst7, Cfap61, Nek9, Riok1, Slc22a5, Fan1, Strbp, Upf3b, Maco1, Rcbtb1, Shf,
Kif27, Actr6, Cpa4, Fmod, Acap3, Otud6b, Morn1, Rap1gap, Grid2ip, Sh3bp1, Ogfod1, Igfbp3, Myom1, Atp10b, S100z, Sdr16c5, Eef2, Hace1, Unc5a, Parp14, Top1, Cdk12, Rims1, Dusp16, Rims3,
Hip1r, Mix23, Insr, Snx5, Glis3, Llgl1, C3h20orf173, Edc4, Gbp5, Hsp90b1, Hdc, Slc44a5, Daw1, Crispld1, Ndufs2, Rxra, Mapkbp1, Ralgapa2, Nova1, Med19, Perp, Inpp1, Ccdc51, Dnajc21, Ttc17,
Spag9, Slc25a5, Plekha7, Hck, Lat2, Asxl2, Nt5c2, Arhgef40, Lpin1, Gsr, Jag1, Abcc1, Ipo7, Pvr, Rmc1, Ccdc18, Ptbp1, Cip2a, Pcm1, Ldlrad3, Septin12, Atp11b, Aptx, Snrpa1, Foxred1,
Ankrd27, Slc27a5, Wnk2, Atg101, Ankrd12, Stat6, Pop1, Galnt11, Guca1b, Cenpc, Hs2st1, Tbc1d4, Lamc1, Tcaim, Phb1, Chadl, Ly6g5c, Orc2, Garnl3, Tkfc, Atp10d, Fdft1, Cpxm2, Ulk4, Rpgrip1,
Rev3l, Plcl1, Stk24, Usp33, Aldh1l2, Oxct1, Tp63, Epb41l3, Zfp266, Rbfa, Itga2, Noct, Bltp3a, Trerf1, Slc7a3, Gsto1, Cd101, Vrk3, Paics, Fgr, Ilrun, Serpina12, Gckr, Dock9, Slc35f1,
Lcmt1, Dmxl2, Pitrm1, Mapk1ip1l, Dennd2c, Stard3, Eml2, Oard1, Pmaip1, Lims2, Appl1, Por, Selenok, Naf1, Ajuba, Pde6b, Ints2, Slc19a2, Smarca5, Myo1g, Sez6, Farp1, Nipbl, Nos1, Lipj,
Fblim1, Padi1, Rasgrp3, Dctn4, Ano9, Kif21a, Kansl1l, Metap2, Ankmy1, Spats2, Syt10, Tspan8, Ikzf3, Nup188, Cdc45, Ro60, Arhgap10, Polr3gl, Ltbp3, Nrp2, Zfc3h1, Gphra, Fam13b, Fam174a, Usp38,
Bag6, Dcc, Ylpm1, Trpm7, Dcst2, Neu4, Slc39a11, Sumf2, Eed, Cldnd2, Samm50, Ggh, Scamp4, Phf10, Bltp1, Plcd3, Heatr1, Prmt7, Dop1b, Rpl36, Itpr3, Pcbp2, Lhfpl5, Mtfp1, Furin,
Kctd19, Ndufa1, Cabin1, Unc79, Zfp609, Cdc42bpa, Timmdc1, Fcgrt, Cdk11b, Ska1, Ncaph2, Gfral, Ifngr2, Slc6a7, Tceal3, Mlc1, Ogfod2, Aacs, Rbbp8, Pdcd10, Pcnx1, Epg5, Uba6, Frmd6, Marchf6,
Epb41l5, Zbtb17, Srgap1, Csf2ra, Ankrd40cl, Tex261, Thap1, Dbn1, Cdh7, Csnk1g2, Zdhhc23, Usp19, Sec63, Dgkb, Dipk1a, Pdcl3, Fhip1a, Cep20, Ptprz1, Msn, Dnal4, Rnf169, Tcea3, Zfp41, Ggt7,
Agk, Macrod1, Kdm2a, Celf1, Nubp2, Ints3, Lsm7, Scn3b, Nsmce2, Mx1, Acer3, St14, Foxred2, Trappc8, Fsd2, Eif3b, Wdr26, Psmc1, Itpkb, Nckap5, Lonrf1, Ift56, Adgrb2, Polr2h, Galnt10,
Fndc11, Eeig2, Exoc2, Esrra, Tarm1, Acsl5, Sptbn5, Syt8, Hmgb1, Firrm, Pde4a, Fbxw8, Pkp1, Nle1, Psen1, Stxbp2, Miox, Pbx2, Adam17, Nrdc, Stx18, Crybg2, Scin, Sars1, Wnt5b,
Alg13, Caprin1, Ptk7, Ppwd1, Prim2, Krt79, Il27, Smarcc2, Atr, Bbs9, Ncoa1, Zbtb49, Jph2, Klkb1, Ppp1r9a, Thop1, Lrpap1, Auts2, Dnah7, Sin3b, Tjp1, Champ1, Slc7a7, Kdm5d, Rab3c,
Morn2, Tmprss9, Fbxo6, Adamts16, Usp46, Cmya5, Patl2, Esyt1, Meltf, Arhgap33, Maoa, Zmym2, Mlph, Snx24, Cirsr, Itgb3bp, Adss2, Sin3a, Fastk, Abcb10, Ccdc77, Pxk, Antkmt, Arsl, Col15a1,
Dlgap5, Rreb1, Cyb5r3, C1h10orf88, Ano1, Ankrd17, Rngtt, Lrriq1, Elp1, Kmt2a, Taf4b, Frmd5, Slc6a16, Mmd, Adgrl4, Fbxl14, Serpinb3, Akap10, Dhrs4, Myef2, Tbc1d9b, Slc25a23, Fnip2, Fbxo28, En2,
Ttc27, Mrps10, Tpx2, Bod1l1, Smpx, Rnf38, Postn, Ubxn11, Tns4, Rftn2, Abca6, Hspa4, Ptpn2, Dlgap3, Ube2q1, Slc35c2, RT1-CE16, Pdlim5, Aifm2, Stap2, Spata21, Cntrl, Mroh2b, Zfp599, Cdc42bpb,
Ptpn14, Ccnf, Si, Ikbke, L3mbtl3, Dync2li1, Nrbp1, Zfp27, Mettl16, Tent5a, Parp10, Cd244, Man2b2, Kiz, Cdkal1, Tpcn2, Relch, Dnmbp, Gtf2h1, Nup133, Wdr53, Hoxb9, Cep164, Suz12, Rnf149,
Elovl3, Ildr1, Siva1, Crybb3, Fsip1, Glud1, Nusap1, Arhgap28, Rac3, Naa15, Ube2c, Aldh1a2, Chchd2l2, Usp16, Tagln2, Alg12, Mgmt, Capn7, Eomes, Josd1, Ist1, Esrp2, Pros1, Spocd1, Sulf1,
Midn, Cep85l, Mdn1, Tle4, Zfp566, Lmnb2, Fndc3b, Ano2, Abcg2, Gmpr2, Rabac1, Nod2, R3hdm4, Cdk15, Plxna2, Trmt61a, Wdr62, Exoc1, Sh3rf2, Zwilch, Meg3, Vnn1, Ddb1, Rasa2, Pck1

Disease: esophageal cancer
A gastrointestinal system cancer that is located in the esophagus.
Identifier: DOID:5041
Synonyms: esophagus cancer; malignant tumor of esophagus
Parent terms: is a gastrointestinal system cancer; is a Esophageal Neoplasms
Child terms with annotated genes: palmoplantar keratoderma-esophageal carcinoma syndrome (1); esophageal carcinoma (235)
